ribosome
Escherichia coli K-12, Gene Ontology annotations

An intracellular organelle, about 200 A in diameter, consisting of RNA and protein. It is the site of protein biosynthesis resulting from translation of messenger RNA (mRNA). It consists of two subunits, one large and one small, each containing only protein and RNA. Both the ribosome and its subunits are characterized by their sedimentation coefficients, expressed in Svedberg units (symbol: S). Hence, the prokaryotic ribosome (70S) comprises a large (50S) subunit and a small (30S) subunit, while the eukaryotic ribosome (80S) comprises a large (60S) subunit and a small (40S) subunit. Two sites on the ribosomal large subunit are involved in translation, namely the aminoacyl site (A site) and peptidyl site (P site). Ribosomes from prokaryotes, eukaryotes, mitochondria, and chloroplasts have characteristically distinct ribosomal proteins.

Identifier: GO:0005840
Parent terms: is a intracellular membraneless organelle
Child terms with annotated genes: cytosolic ribosome (57); ribosomal subunit (56)
Aspect: cellular component
Evidence codes: IBA biological aspect of ancestor; IDA direct assay; IEA electronic annotation

Genes annotated directly (6):
- rpsG (30S ribosomal subunit protein S7): is active in, IBA
- rplD (50S ribosomal subunit protein L4): is active in, IBA | located in, IEA
- sspB (ClpXP protease specificity-enhancing factor): is active in, IBA | located in, IDA PMID:11009422
- rplM (50S ribosomal subunit protein L13): is active in, IBA | located in, IEA
- rpsL (30S ribosomal subunit protein S12): is active in, IBA | located in, IEA
- deaD (ATP-dependent RNA helicase DeaD): colocalizes with, IBA

Genes annotated directly: located in, IEA (47):
rpsS, rplF, rimM, rpmE, rpmI, rpmJ, rpsU, rplW, rplU, rpsK, rpmG, rplY, rpmH, rplE, rpsE, ykgO, rpsM, rplI, rpmA, rpsO, rplC, rpsN, rpsI, rpsJ, rplK,
rplV, rpsH, rpsP, rpsQ, ykgM, rpsR, rpsB, rplR, rplP, rpsF, rplN, rplS, rpsT, rplO, rplQ, rpmB, rpsA, rplL, rpmC, rplX, rplB, rplT

Further genes annotated to more specific terms (7):
- raiA (ribosome-associated inhibitor A)
- rpmD (50S ribosomal subunit protein L30)
- rplJ (50S ribosomal subunit protein L10)
- rpsD (30S ribosomal subunit protein S4)
- rpsC (30S ribosomal subunit protein S3)
- rplA (50S ribosomal subunit protein L1)
- rpmF (50S ribosomal subunit protein L32)
